Organism: Homo sapiens
Source: Harmonizome dataset COMPARTMENTS Experimental Protein Localization Evidence Scores
Set type: cellular component
Association: protein-cellular component associations by integrating evidence from experimental studies
Measurement: association by data aggregation

Genes (991):
NOLC1, RRP1B, RRP1, DDX21, KRI1, NOP58, UTP6, CFAP97, EBNA1BP2, PLPP4, RSL1D1, CTSB, NOC2L, AKAP4, CCDC86, NFKBIE, IP6K1, DNTTIP2, IFI16, ANKRD40, RIF1, CCDC136, PES1, SURF6, SURF2,
RPUSD3, INTS4, ACTL6B, DCXR, RAD51, MRM2, ODF2L, GNL2, MKI67, ZNF519, NDE1, SRFBP1, ACAP2, TBL3, DKC1, NOP56, CRBN, UBTF, NOP53, CDHR3, TUT4, NOP14, XRN2, ACTL9, POLR1G,
ARHGAP11A, SYNJ2, LRRC71, POLR1A, NIFK, TNFAIP1, OSCP1, NUCLEOLIN, RESF1, BMS1, USP36, DDX18, FMR1NB, POLR1F, EXOSC9, PCGF5, GTPBP4, CC2D1A, CDKN2A, MEOX1, ZCCHC7, POLR2F, PDCD11, BYSL, CFAP95,
SUB1, KRR1, USF3, BRF2, RRP15, BCLAF1, GINM1, FNBP1, EIF3F, ZNF507, TCOF1, SPATA32, BRIX1, TTF1, KNOP1, WDR3, NPM1, C10orf95, PUM3, NSRP1, BPGM, ZNF800, ETV4, KDM5D, NSMAF,
NOP2, RIMKLA, MPHOSPH10, FSAF1, C8orf48, SMARCA4, KRT80, SUPT20H, CCDC59, CPS1, ZSCAN1, SLC35F4, EXOC4, HMGXB3, CCDC137, ZNF669, GSTM3, CATSPERQ, FRMD8, CPNE3, LSM7, ATXN7L2, ZBTB43, EEFSEC, NIBAN2,
PDRG1, TREX1, NCF2, PDZD8, OSGIN2, IRAK4, ANKEF1, OTULINL, PDLIM5, ATXN2, CCDC61, IER5, PPFIA3, BUD23, MRPL53, SEPTIN5, NEK1, NPM3, ARFGAP2, TSPOAP1, TRO, CUTC, DUS3L, FIGNL1, SDR9C7,
VWA5B2, PUS7L, MED27, MED21, GLCCI1, ZBTB5, NUAK2, NUAK1, C1orf50, USP28, BNIP2, H1-10, MTDH, DYRK1A, THAP6, HOMER2, CXXC5, ATE1, TSG101, FIRRM, PDIA5, MCEE, OSBP, TXNDC2, PRMT7,
LRWD1, HEATR1, HEATR3, N4BP1, KALRN, ADM, TMEM120B, DHX57, PRMT5, ZNF668, SLBP, GCKR, ZSCAN25, PNKP, CHCHD1, TUB, COX10, RABGAP1L, PPP2R3A, CA13, HEXD, ACTL7A, SPNS1, WDR55, MACIR,
TACC2, IRS1, DNTTIP1, TRA2A, ECHDC3, GFPT1, BHLHE40, ANKS6, ERMP1, ATF3, RPL34, RPL26L1, DIMT1, SLC28A3, ZNF320, ATP8B2, MAGED2, PLK4, PLK1, CCDC34, CCDC38, ENSA, KIF2B, TMEM143, RPS3A,
URB2, ZBTB33, ZBTB37, TRIM41, SREBF2, SMIM8, EHBP1L1, CSNK1D, BMAL2, ZNF354A, HMGN2, HMGN5, MON2, PFDN2, PFDN1, S100A2, ATG10, FAM174C, PEX14, ZNF106, LRCH2, LRCH1, PRKAB1, PJA1, ABCF2,
ABCF3, HIF1A, NOC4L, C19orf25, DCUN1D5, RPS19BP1, TIAM2, GSKIP, ZNF75A, LARS2, ATPAF1, CCBE1, OSBPL3, FAM3A, MT-ATP8, CCDC148, CCDC149, LCORL, OLIG2, NOL6, STAG3, CCT5, SNAP25, SIRT7, SIRT2,
CRYL1, VRK1, COA4, RBM3, HAUS7, UBE2T, SWI5, TSEN15, SNX7, NOL8, DENND5B, RPP30, TCHHL1, RPP38, RPL13A, SLC30A5, HMGA1, MED16, MED12, SNX5, NAA10, SEPTIN7, LY6K, COL13A1, MBIP,
IQGAP3, TXNRD1, LTV1, SMC6, CCDC88C, NCAPD2, ZNF687, METTL5, METTL1, TOX4, ANAPC11, MYC, TRMT1L, ABHD14B, AATF, DTD1, CYB5D2, VSIG4, TEX264, TAF13, GATA3, FRMD4B, HSPA12B, MRPS31, SPC24,
TERB2, DNAL4, NUB1, NFATC3, ATP2B1, GSS, P3H1, NOP16, MIS18BP1, CRACR2A, KDM4A, DTYMK, STK24, CCDC127, GLI3, ORC1, CHLSN, ARFIP2, STARD7, SAMD15, CMAS, PGRMC1, SOCS7, SANBR, PPM1B,
PPM1E, NLK, GON7, RECQL5, RNMT, NFIC, YAP1, FKBP5, GORAB, PIM1, GRAMD2A, CDV3, PRRC2C, PHF12, VGLL4, VGLL3, QTGAL, SPRY3, TGDS, YIPF6, SAPCD2, NFIB, NOM1, ZNF77, ZNF76,
ZNF71, ALDOC, BMPR1B, STAT1, NIN, LINGO2, RPL10A, RRS1, CRAMP1, HTRA2, RPL21, RPL26, SNAPIN, SEPHS2, TMEM42, DMAC2, RPN1, SRPK2, DAP3, TTK, ARMC9, HJURP, ACSL5, AP1AR, NEURL4,
ACTA2, SP110, RBL2, BCAM, HS1BP3, STX16, STX17, LSM3, RSPH4A, SLC1A3, LPIN1, ZMYM4, XKR4, ELAVL1, PHRF1, MLH1, CRY1, TMA7, PIGR, PIGO, TIMCC, SRSF9, SRSF5, NDRG4, MYBL1,
FAM32A, DNAJC8, DNAJC6, RNF157, DDX46, DDX47, DDX49, SNRPA, ATP9A, RRP36, SMPDL3A, SHC1, SERGEF, TAOK2, ANGPT4, CDK5RAP3, EIF2B5, RETSAT, RRN3, ZNF16, DTL, ATP6V1F, GCLC, BTN3A3, NELL2,
RAE1, ARID3A, ZCCHC2, ZCCHC9, PARP2, CYB5R1, BCAR1, LURAP1L, SIX1, MCM10, CAMK4, SLFN13, RCOR3, PTMS, GOLGA3, ABCC4, ABCC8, BAZ1B, NUSAP1, CD2, SEPTIN2, TIMM13, UBLCP1, PRSS12, ING1,
SUMO1, POLR2G, RBMX2, ULBP3, TMA16, MRPL3, MRPL4, SH3PXD2B, FAR2, MTMR4, TACSTD2, DEPDC1, IWS1, TRMT5, TRMT6, A2M, PODXL, TIFA, RPL19, RPL18, RPL13, ICE2, STXBP1, DEPDC7, UTP23,
HMCN1, RPS11, MLLT1, THUMPD3, RBBP5, RBM34, RBBP8, RBBP9, ATP6AP2, FEZ2, IFI27L2, RMC1, HINT3, RNASEH1, DMP1, KCNC4, ZSWIM1, LRP12, INO80C, INO80E, WASL, TRIM68, STAR, REXO4, REXO2,
LTBP1, TFPT, TLE1, LSM14B, SIGIRR, TNFRSF21, TRIM52, DIAPH3, KIF3B, CAGE1, C22orf46P, ATRX, RPS23, RPS26, C2CD4B, RABAC1, PHF2, GNL3L, TMEM131L, GAR1, GTF3C1, SPATA2, SRP54, PHAF1, SLAIN2,
FAM193B, BCL2L1, CKAP5, PAGE1, CTTNBP2NL, PFKL, PHF6, CLDND1, COQ5, PHF3, FBXW10B, FBH1, ZCCHC10, DDX24, RNF125, MRPL17, KLK10, PTDSS2, THYN1, SSB, ZNF593, MRI1, HELQ, ANKFN1, RAB29,
DAB2, SFR1, ZNF428, NUP155, NUP153, LIAT1, ZNF146, ZNF140, MS4A8, TEKT2, CDCA8, KXD1, DHX9, EFCAB7, MYBBP1A, HEATR5B, BMAL1, S100A13, TYMSOS, BTNL8, PXMP4, PRSS8, GPBP1, KIF9, OTUD7A,
PSMD1, KDM7A, RNF111, ZC3H14, UTP3, STON2, EDN1, AHDC1, MALT1, ZFAND2B, MAN1A2, CERS5, ATP2C1, TRAPPC11, MXI1, TBC1D13, GLOD4, ACVR1, ZNF622, FEN1, RPL3, RPL5, RPL4, RPL9, RPL8,
EEF1D, MPND, FOXJ2, CIPC, OARD1, ZSCAN16, SMIM20, ZNF787, RNFT1, PCNX4, SCML1, SCML2, SUPT16H, EDF1, MRPS18C, VPS25, C1orf159, MKRN2, ABTB1, FOXM1, PSMD10, RDM1, GPR157, EZR, ACTN4,
ACTN1, ACTN2, ZNF415, RIN2, HDDC2, KLHDC4, SERPINB1, OSR1, KLHL18, CAPS2, ANAPC5, NSD2, AGPS, EEIG2, CHMP6, KCTD17, FAM204A, WDR18, WDR12, EFCAB14, EFCAB13, ADIPOR2, REG1B, REG1A, OPTN,
FKBP14, SORBS1, MCL1, TTC27, TTC28, TP53I3, PIMREG, CCDC175, LRRC23, LYAR, PTPN18, ERGIC2, FKBP15, FBXO11, CDC42EP3, RSRC2, MGA, MPHOSPH6, MPHOSPH8, LAMB3, DYNC1I2, PCSK7, NDEL1, ILF3, MAP1S,
STEEP1, PHACTR2, PSMD13, WDCP, DCTN3, TSR2, ARL2, RBM28, KBTBD2, KBTBD7, TPPP3, CAMSAP1, PPIB, PPID, RRP8, LRRC7, DCTN6, SPTY2D1, KDM2A, NTMT2, CCDC106, SGF29, EXOC3-AS1, CAMLG, MAP2,
LRP4, MKNK2, ZNF275, ZNF276, ABCB8, AGAP2, TXN2, RPL7A, H1-2, MRPS9, AEN, TAF4B, CYTH1, NLE1, SIPA1, TRIM3, ZFHX4, MOB2, EXOSC10, LEUTX, SOS1, CAB39, USP6NL, RPAP2, PNO1,
RPAIN, PWP1, PWP2, AFF4, CTSV, FANCG, UBXN11, IDI1, RYK, RTF2, MAP3K9, MDN1, MED8, SLIT2, XPO6, IQSEC1, EEF1B2, STN1, STAG2, NRG2, SNX15, SNX16, POFUT1, AMPD3, UTP18,
EN1, ELL3, POLR1B, TRAF6, RCN2, GPRC5B, SMARCB1, SUCO, CSTB, AXIN1, PITX1, RUSF1, KIF1B, GALNT6, CRELD1, BPTF, DNAH5, DDX55, DDX51, DDX50, DDX52, RIOK1, ALG14, ESF1, SLC38A10,
KCTD6, NXF1, SS18L2, ZNF404, DDAH1, SPIN4, POPDC3, ZNF397, AFG2B, SGMS1, C2CD2L, TXN, PAPSS1, DCAF10, DCAF13, DPH6, MED12L, TOP2A, S100A3, TPCN2, ACAT2, PPP1R7, NOVA1, PSTK, PRDM10,
CAPG, CHD2, CHD3, RASSF4, MYO10, MRPL23, CDK12, MMP24, PELP1, CDKN1B, LARP4, RAPGEFL1, RNF8, SMDT1, C1D, METTL25B, GET3, LBX2, CSKMT, B3GNT5, DNAJA2, RAC1, LARP4B, NBEAL1, PRDM1,
C12orf43, DNHD1, KANSL3, TRIB3, MIF4GD, MEAK7, ARID5A, FLOT2, IDH3G, CMSS1, FTSJ3, MYL5, CFLAR, DPYSL2, ATG4A, BEGAIN, ZC3H15, THSD4, ETV6, BORA, MAP2K5, PBDC1, CLEC16A, VPS50, FGF5,
SLC19A2, MRTO4, PBXIP1, MTCL2, C11orf68, TRDMT1, SPATS2L, DTWD1, ATP5PD, ACADVL, MRPL40, APBA2, CDCA7L, ALAS1, LIG1, TMEM187, USO1, AKAP11, ABHD3, UTP11, DNAJC28, PPDPF, CALML5, ZFP64, WDR74,
ZNF670, RIOX2, PDCD7, NUFIP1, MIX23, VCF1, UBFD1, SCAF11, CFAP36, ATOSB, ATOSA, VILL, NSUN5, CDC5L, TCEA1, ERICH1, SMAD7, PHLDA2, LRRC40, LRRC47, PYCARD, VAX1, THAP12, RREB1, TFAP2C,
TMCC1, CCM2, COIL, MARCKS, SPG11, LLGL1, FNDC9, XPC, PPCS, OSER1, NCKAP5, UBR3, AGPAT4, PTPN6, EVC, MSL3, SYTL3, DGAT1, CECR2, TICAM1, GALNT11, SCAND3, TEX35, SMG6, CPT2,
HOMEZ, INPP5J, BARD1, NOL11, EIF3A, EIF3L, KIF18B, KRABD3, GSTO1, GSTO2, GRWD1, ZBED5, DDX10, APOL6, STOX1, IPO9, SLC7A5, PARN, PRRX1, SKP2, INCENP, TULP3, TBCA, AK9, WDFY3,
TBC1D20, FADS3, CMPK1, TMX1, AKR1A1, FSTL5, USP37, NGDN, MMP9, CERCAM, STARD13, PAFAH1B2, PELO, GREB1L, DLG3, PSPC1

Gene set: intracellular organelle lumen
An organelle lumen that is part of an intracellular organelle. (Gene Ontology, GO_0070013)
